Organism: Arabidopsis thaliana
Source: Gene Ontology annotations
Aspect: molecular function
Evidence codes: IBA biological aspect of ancestor; IEA electronic annotation; ISS sequence or structural similarity

Genes annotated directly (1):
- AT3G45040 (phosphatidate cytidylyltransferase family protein): enables, IEA; IBA; ISS PMID:16361393

GO term: dolichol kinase activity
Catalysis of the reaction: CTP + dolichol = CDP + dolichyl phosphate.
Identifier: GO:0004168
Parent terms: is a kinase activity; is a phosphotransferase activity, alcohol group as acceptor
